# U4 snRNA binding

Organism: Candida albicans SC5314
Source: Gene Ontology annotations
Aspect: molecular function
Evidence codes: IBA biological aspect of ancestor

Binding to a U4 small nuclear RNA (U4 snRNA).

Genes annotated directly (1):
- PRP4: enables, IBA

Identifier: GO:0030621
Parent terms: is a snRNA binding
